Organism: Homo sapiens
Source: Harmonizome dataset PID Pathways
Set type: pathway
Association: protein-pathway associations from curated pathways
Measurement: association by literature curation

Genes (35):
- CCL2 (C-C motif chemokine ligand 2)
- CISH (cytokine inducible SH2 containing protein)
- CSF2 (colony stimulating factor 2)
- CSF2RA (colony stimulating factor 2 receptor subunit alpha)
- CSF2RB (colony stimulating factor 2 receptor subunit beta)
- FOS (Fos proto-oncogene, AP-1 transcription factor subunit)
- GAB2 (GRB2 associated binding protein 2)
- GRB2 (growth factor receptor bound protein 2)
- HRAS (HRas proto-oncogene, GTPase)
- IKBKB (inhibitor of nuclear factor kappa B kinase subunit beta)
- IRF8 (interferon regulatory factor 8)
- JAK2 (Janus kinase 2)
- LYN (LYN proto-oncogene, Src family tyrosine kinase)
- MAP2K1 (mitogen-activated protein kinase kinase 1)
- MAP2K2 (mitogen-activated protein kinase kinase 2)
- MAPK1 (mitogen-activated protein kinase 1)
- MAPK3 (mitogen-activated protein kinase 3)
- NRAS (NRAS proto-oncogene, GTPase)
- OSM (oncostatin M)
- PIK3CA (phosphatidylinositol-4,5-bisphosphate 3-kinase catalytic subunit alpha)
- PIK3R1 (phosphoinositide-3-kinase regulatory subunit 1)
- PIM1 (Pim-1 proto-oncogene, serine/threonine kinase)
- PRKACA (protein kinase cAMP-activated catalytic subunit alpha)
- PRKACB (protein kinase cAMP-activated catalytic subunit beta)
- PRKACG (protein kinase cAMP-activated catalytic subunit gamma)
- PTPN11 (protein tyrosine phosphatase non-receptor type 11)
- RAF1 (Raf-1 proto-oncogene, serine/threonine kinase)
- SHC1 (SHC adaptor protein 1)
- SOS1 (SOS Ras/Rac guanine nucleotide exchange factor 1)
- STAT1 (signal transducer and activator of transcription 1)
- STAT3 (signal transducer and activator of transcription 3)
- STAT5A (signal transducer and activator of transcription 5A)
- STAT5B (signal transducer and activator of transcription 5B)
- SYK (spleen associated tyrosine kinase)
- YWHAZ (tyrosine 3-monooxygenase/tryptophan 5-monooxygenase activation protein zeta)

Set: GMCSF-mediated signaling events
Link: http://public.ndexbio.org/#/network/095aa3ef-6193-11e5-8ac5-06603eb7f303
